Disease: dilated cardiomyopathy 1I
Species: Xenopus laevis
Database: Alliance of Genome Resources disease annotations
Description: A dilated cardiomyopathy that has material basis in mutation in the DES gene on chromosome 2q35.
Identifier: DOID:0110431
Synonyms: CMD1I
Parent terms: is a monogenic disease; is a dilated cardiomyopathy
Evidence codes: IEA electronic annotation

Associated genes (4):
- des.2.L (desmin, gene 2 L homeolog): implicated via orthology, IEA based on DES (Hsa)
- des.2.S (desmin, gene 2 S homeolog): implicated via orthology, IEA based on DES (Hsa)
- des.L (desmin, gene 1 L homeolog): implicated via orthology, IEA based on DES (Hsa)
- des.S (desmin, gene 1 S homeolog): implicated via orthology, IEA based on DES (Hsa)
